Organism: Homo sapiens
Source: miEAA, NPInter mature

microRNAs (21):
- hsa-miR-122-3p
- hsa-miR-1258
- hsa-miR-1278
- hsa-miR-155-3p
- hsa-miR-2117
- hsa-miR-218-1-3p
- hsa-miR-296-3p
- hsa-miR-3148
- hsa-miR-3156-5p
- hsa-miR-345-5p
- hsa-miR-378a-3p
- hsa-miR-378b
- hsa-miR-378c
- hsa-miR-422a
- hsa-miR-4320
- hsa-miR-549a-3p
- hsa-miR-639
- hsa-miR-645
- hsa-miR-659-3p
- hsa-miR-761
- hsa-miR-940

microRNA set: SLC25A6
